# developmental and epileptic encephalopathy 105

Organism: Saccharomyces cerevisiae S288C
Source: Alliance of Genome Resources disease annotations
Evidence codes: IEA electronic annotation

A developmental and epileptic encephalopathy characterized by onset of seizures and pituitary insufficiency in the first weeks or months of life with profoundly impaired development that has material basis in homozygous or compound heterozygous mutation in the HID1 gene on chromosome 17q25.

Associated genes (1):
- ECM30 (Ecm30p): implicated via orthology, IEA based on HID1 (Hsa)

Identifier: DOID:0070391
Synonyms: DEE105; Developmental and Epileptic Encephalopathy 105 with Hypopituitarism; early infantile epileptic encephalopathy 105
Parent terms: is a autosomal recessive disease; is a developmental and epileptic encephalopathy; is a hypopituitarism
